HuBMAP ASCT+B Augmented with RNA-seq Coexpression
Organism: Homo sapiens
Source: Harmonizome
Anatomical structure and cell type biomarker annotations from the HuBMAP ASCT+B tables, augmented with RNA-seq coexpression data from ARCHS4

CD34, CD36, CD93, PECAM1 (Large intestine_CT1_arteriole endothelium)
TAFA4 (Brain_CT2_Thex 454)
CCBE1, POSTN (Brain_CT2_Amex 162)
CHST9, CMTM8, EYA4, TACR1 (Brain_CT2_LLC 268)
PENK (Brain_CT2_MSN 213)
CPA3, TPSAB1, TPSB2, TPSD1 (Fallopian tube_CT1_mast cell)
CALCRL, GFRA1, TAC1 (Brain_CT2_EMSN 223)
MUC2 (Large intestine_CT1_goblet)
ADGRG6, RELN, SST (Brain_CT2_MGE 251)
C10orf90 (Brain_CT2_Misc 166)
SVEP1, VIP (Brain_CT2_CGE 276)
SCGN (Brain_CT2_CBI 304)
GLP2R, SEMA3C, TRPC6 (Brain_CT2_ULIT 120)
ACTA2 (Liver_CT1_smooth muscle cell)
APOE, CD5L, CD68 (Spleen_CT1_Tingible Body Macrophage)
ATP6V0A4, DGKI, FOXI1 (Prostate gland_CT2_ionocyte epithelia)
ATP10A, CCN1, CTXND1 (Brain_CT2_CA13 189)
CDH13, MEIS2, NDST4, PRLR, RXFP1 (Brain_CT2_Amex 405)
COL15A1, CRH (Brain_CT2_LLC 264)
FEZF1 (Brain_CT2_Splat 418)
MCAM, PECAM1, VWF (Placenta_CT1_vascular endothelial cell)
ADAMTSL1, CACNG5, MEIS1, PTH2R, TSHZ1 (Brain_CT2_EMSN 229)
ADGRE3, CEACAM3, CXCR1, CXCR2, FCGR3B (Spleen_CT1_conventional dendritic cell)
ARHGAP6, NOS1, PREX2, TAC1 (Brain_CT2_LLC 270)
ALB, FGA, GC, SERPINA4, TTR (Brain_CT2_DG 204)
S100B, SOX10 (Large intestine_CT1_melanocyte)
ADAMTS20, EYA4, MYH11 (Brain_CT2_CGE 287)
GSN, PDGFRA (Heart_CT1_valve interstitial cell)
DACH1, FIGN, GATA3 (Brain_CT2_Splat 389)
DCN, TAC1 (Brain_CT2_MGE 248)
